Organism: Homo sapiens
Source: Rat Genome Database disease ontology annotations
Evidence codes: EXP inferred from experiment; IAGP association of genotype and phenotype; ISO sequence orthology

Genes annotated directly (11):
- CCT4 (chaperonin containing TCP1 subunit 4): ISO PMID:12874111
- DNMT1 (DNA methyltransferase 1): EXP from CTD PMID:21532572; IAGP PMID:21532572
- ELP1 (elongator acetyltransferase complex subunit 1): IAGP from ClinVar PMID:25741868
- FLVCR1 (FLVCR choline and heme transporter 1): IAGP from ClinVar PMID:25741868
- GDNF (glial cell derived neurotrophic factor): ISO from OMIA PMID:15842538
- KIF1A (kinesin family member 1A): IAGP from ClinVar PMID:21820098; IAGP PMID:21820098; IAGP from ClinVar PMID:25265257; 2 more
- NGF (nerve growth factor): EXP from CTD
- NTRK1 (neurotrophic receptor tyrosine kinase 1): EXP from CTD; IAGP from ClinVar PMID:11668614; IAGP PMID:18077166; 4 more
- RETREG1 (reticulophagy regulator 1): EXP from CTD PMID:19838196; IAGP from ClinVar PMID:19838196; IAGP from ClinVar PMID:25741868
- SCN9A (sodium voltage-gated channel alpha subunit 9): IAGP from ClinVar PMID:19763161; IAGP from ClinVar PMID:25316021; IAGP from ClinVar PMID:25741868; 1 more
- WNK1 (WNK lysine deficient protein kinase 1): IAGP PMID:15060842; IAGP from ClinVar PMID:22910560; IAGP from ClinVar PMID:25741868; 1 more

Further genes annotated to more specific terms (13):
- ATL1 (atlastin GTPase 1)
- ATL3 (atlastin GTPase 3)
- CCT5 (chaperonin containing TCP1 subunit 5)
- DST (dystonin)
- IARS2 (isoleucyl-tRNA synthetase 2, mitochondrial)
- PRDM12 (PR/SET domain 12)
- RFC1 (replication factor C subunit 1)
- SCN11A (sodium voltage-gated channel alpha subunit 11)
- SCN1A-AS1 (SCN1A and SCN9A antisense RNA 1)
- SPTLC1 (serine palmitoyltransferase long chain base subunit 1)
- SPTLC2 (serine palmitoyltransferase long chain base subunit 2)
- TECPR2 (tectonin beta-propeller repeat containing 2)
- ZFHX2 (zinc finger homeobox 2)

Disease: hereditary sensory and autonomic neuropathy
A neuropathy characterized by axonal atrophy and degeneration, exclusively or predominantly affecting the sensory neurons, and variable autonomic dysfunction that has material basis in an inherited mutation. Loss of pain and temperature sensation is an early and predominant, but not universal, symptom.
Identifier: DOID:0050548
Synonyms: congenital sensory neuropathies; congenital sensory neuropathy; hereditary sensory and autonomic neuropathies; hereditary sensory neuropathies; hereditary sensory neuropathy; hereditary sensory radicular neuropathy
Parent terms: is a polyneuropathy; is a neuropathy; is a Nervous System Heredodegenerative Disorders; is a Nervous System Malformations
Child terms with annotated genes: autosomal recessive sensory neuropathy with spastic paraplegia (1); hereditary sensory and autonomic neuropathy type 5 (2); congenital insensitivity to pain with anhidrosis (1); cerebellar ataxia, neuropathy, and vestibular areflexia syndrome (1); hereditary sensory and autonomic neuropathy type 7 (1); hereditary sensory and autonomic neuropathy type 6 (1); hereditary sensory and autonomic neuropathy type 8 (1); hereditary sensory and autonomic neuropathy type 2 (5); hereditary sensory and autonomic neuropathy type 1 (5); Marsili syndrome (1); hereditary sensory and autonomic neuropathy type 9 (1); familial dysautonomia (1); CATARACTS, GROWTH HORMONE DEFICIENCY, SENSORY NEUROPATHY, SENSORINEURAL HEARING LOSS, AND SKELETAL DYSPLASIA (1)
